Disease: coloboma
Species: Drosophila melanogaster
Database: Alliance of Genome Resources disease annotations
Description: An eye disease characterized by missing pieces of tissue in structures that form the eye, such as the iris, retina, choroid or optic disc.
Identifier: DOID:12270
Synonyms: agenesis of macula; COI; coloboma of eye; coloboma of iris, choroid, and retina; colobomas; congenital ocular coloboma
Parent terms: is a Eye Abnormalities
Child terms with annotated genes: Kahrizi syndrome (1); Baraitser-Winter syndrome (7); corpus callosum agenesis-intellectual disability-coloboma-micrognathia syndrome (1); renal coloboma syndrome (1); uveal coloboma-cleft lip and palate-intellectual disability (1); COACH syndrome (2); Temtamy syndrome (1); syndromic microphthalmia 14 (2); CHIME syndrome (1); coloboma of optic nerve (1)
Evidence codes: IEA electronic annotation

Associated genes (12):
- CG12728 (uncharacterized protein): implicated via orthology, IEA based on NHEJ1 (Hsa)
- CG15923 (uncharacterized protein): implicated via orthology, IEA based on TMEM67 (Hsa)
- CG32756 (uncharacterized protein): implicated via orthology, IEA based on NHEJ1 (Hsa)
- CG4766 (uncharacterized protein): implicated via orthology, IEA based on MAB21L2 (Hsa), mab21l2 (Dre)
- DZIP1 (DZIP1): implicated via orthology, IEA based on dzip1 (Dre)
- fz2 (frizzled 2): implicated via orthology, IEA based on fzd5 (Dre)
- mab-21 (mab-21): implicated via orthology, IEA based on MAB21L2 (Hsa), mab21l2 (Dre)
- Mer (Merlin): implicated via orthology, IEA based on Nf2 (Mmu)
- ptc (patched): implicated via orthology, IEA based on ptch2 (Dre)
- salr (spalt-related): implicated via orthology, IEA based on SALL2 (Hsa)
- sv (shaven): implicated via orthology, IEA based on pax2a (Dre)
- yki (yorkie): implicated via orthology, IEA based on yap1 (Dre)

Further genes annotated to more specific terms (13):
- Act42A (Actin 42A)
- Act57B (Actin 57B)
- Act5C (Actin 5C)
- Act79B (Actin 79B)
- Act87E (Actin 87E)
- Act88F (Actin 88F)
- Arp53D (Actin-related protein 53D)
- Cc2d2a (Coiled-coil and C2 domain containing 2A)
- CG15387 (uncharacterized protein)
- CG7840 (uncharacterized protein)
- PIG-L (Phosphatidylinositol glycan anchor biosynthesis class L)
- Tap42 (Two A-associated protein of 42kDa)
- toy (twin of eyeless)
